Relations of Homo sapiens RTL1 in curated interaction databases, through Pathway Commons

RTL1 interacts with APP (IntAct) [PMID 30664241]; MAP4K3 (BioGRID) [PMID 36736316]; MAP4K5 (BioGRID) [PMID 36736316]; NGB (BioGRID) [PMID 31405213]; NTRK1 (BioGRID) [PMID 25921289]; PPT1 (BioGRID) [PMID 26217791]; PRKN (BioGRID) [PMID 35256949]; TRIM67 (BioGRID) [PMID 36215168].